Organism: Homo sapiens
Source: Harmonizome dataset GO Biological Process Annotations
Set type: biological process
Association: gene-biological process associations from curated gene annotations
Measurement: association by literature curation

Genes (8):
- H1-3 (H1.3 linker histone, cluster member)
- H1-8 (H1.8 linker histone)
- PAF1 (PAF1 component of Paf1/RNA polymerase II complex)
- CTCF (CCCTC-binding factor)
- RSF1 (remodeling and spacing factor 1)
- H1-4 (H1.4 linker histone, cluster member)
- SMARCA5 (SNF2 related chromatin remodeling ATPase 5)
- H1-2 (H1.2 linker histone, cluster member)

Set: nucleosome positioning
Ordering of successions of nucleosomes into regular arrays so that nucleosomes are positioned at defined distances from one another. (Gene Ontology, GO_0016584)
Link: http://amigo.geneontology.org/amigo/term/GO:0016584
